Transcription factor: TBX3 (T-box transcription factor 3)
Species: Homo sapiens
Database: ChEA3 tissue library, other lower GI
Content: genes co-expressed with the factor in samples of this tissue

Co-expressed genes (300):
PRRX1 TMEM200A PDGFC PHTF2 BACE1 ZNF516 IRS1 DDR2 FAP ATMIN ZKSCAN8 SYT11 CUL4B PRTFDC1 FOXJ2 PRSS12 HOXD10 ACVR1 RAI14 ADAM12 CDK2AP1 SPIN1 TEAD1 FRMD6 EDA2R
NR2F2 NSMAF MEX3B HTR2B TSHZ3 MTMR2 GPR137B WNT5A ANTXR1 UBQLN2 DUSP7 APBB2 ITGAV FOXL2NB C21orf140 PTPN21 GOLGA7 SH3BGRL XPOT PLPPR4 ATXN1 TAB2 TMEM87B NEMP1 RBFOX2
MOSPD1 SEC24D RP11-111F5.2 RECK SPART LRCH2 DCBLD2 LOX LAPTM4A TMEM26 CDK19 FNDC3A PALLD SEMA5A MARF1 MMP16 TWSG1 CLMP SRPX2 HOXA9 MOXD1 C1QTNF7 LRP12 RAB23 WASF3
EGFR TSLIG3A SEPTIN11 SLFN11 SH3PXD2A PRRC1 DESI2 DCTN4 PAMR1 SLC39A6 KIF26B UBTD2 YWHAQ RND3 COG6 PCDHGB2 UBP1 TPM4 PSD3 DPY19L1 PRKD1 SOCS5 TMEM39A ZCCHC14 MINAR1
JADE3 SEC31A TRERF1 SCN8A PATL1 FEM1C TNFRSF19 EDNRA MARCKS PCDHGA9 EPHA5 TFAP2C ANKRD28 TSPYL5 PDGFRB GSK3B SPMIP4 RNF144A AK3 SHC3 WDFY1 NIPAL2 MARCHF5 CPED1 CSRNP2
NRP1 ASAP2 PRKD3 MBNL2 PCDHGB1 SEPTIN2 GOPC MAPK8 ZMYND11 RHOBTB1 PKD2 LAMA1 POGLUT2 RNF38 TAF9B KLF10 ASAP1 RFX7 C5orf15 BICC1 SMARCA1 INPP5F ZNF697 WASHC5 PRDM1
ZSCAN26 SHANK1 NETO1 GLT8D2 HACD4 MIA3 RUNX2 PCDHGA2 RANBP9 ITGB1 TRIM5 FRS2 TMEM132B FAM171B MTATP6P11 PTGR3 FOXJ3 SLC2A10 TCF12 MMGT1 PSD2 ZMAT3 KCTD7 UBXN2B MAP3K7
ARCN1 TNKS RHBDD1 TANC1 GLRB TNKS2 ZNF251 PCDHGA3 PHF21A DAB2 DKK3 AZI2 XPO7 C5orf22 SLC71A1 MICU3 SPATA31H1 AC013461.1 ZFP69B FAM13B ATP6V1C1 ARL15 DSEL PIAS1 COG5
VIM VAMP7 PTGFR GTF3C4 SPIRE1 RP4-614C10.1 ELOVL4 OXTR WDR47 RB1 TNFRSF21 RYK EIF2AK2 ANKIB1 PDE8A QPCT NREP MEX3C MSANTD3 MAP4K5 DZIP1 TTC3 ZSWIM6 TIMP2 NUDT11
FKTN TNFSF4 RBM24 EFCAB14 ST6GAL2 BIVM WAC DDX60L AJAP1 JAZF1 NR1D2 RALGAPB SRP68P3 TMX3 SOS1 TPBG PPP3CB GPNMB GJA3 LANCL1 TUSC3 CCDC14 SETD7 PCDHGA4 RPRD1B
WT1 QKI FAM168B LYPD6 ERMP1 TMEM117 VAMP3 WASF1 ZBTB2 MBTPS2 PPP3R1 ALDH1L2 QSER1 TBC1D4 WDR48 OSBPL1A PAK2 LNPK CDK14 SNAI2 MYO5A RNF150 NFYA UBLCP1 SPRED2
EFR3A CCSER2 OSBPL9 NSF USP46 FGF1 AADAT SACS PCDHGA11 TFG UBASH3B TMEM263 SLC71A2 PLA2R1 TNRC6A POLR2M RRM2B TMTC1 FAM162B LPCAT2 AC136352.3 CTD-2010I16.1 DYRK3 TENT4A PDCD1LG2
